Set: L-proline Metabolic Process (GO:0006560)
Species: Homo sapiens
Database: Enrichr library GO Biological Process 2026
Set type: genes annotated to a Gene Ontology biological process
Resource: http://www.geneontology.org/

Genes (9):
- ALDH18A1 (aldehyde dehydrogenase 18 family member A1)
- ALDH4A1 (aldehyde dehydrogenase 4 family member A1)
- DAO (D-amino acid oxidase)
- NOXRED1 (NADP dependent oxidoreductase domain containing 1)
- PRODH (proline dehydrogenase 1)
- PRODH2 (proline dehydrogenase 2)
- PYCR1 (pyrroline-5-carboxylate reductase 1)
- PYCR2 (pyrroline-5-carboxylate reductase 2)
- PYCR3 (pyrroline-5-carboxylate reductase 3)
